Organism: Caenorhabditis elegans
Source: Alliance of Genome Resources disease annotations
Evidence codes: IEA electronic annotation

Associated genes (1):
- txdc-15 (Thioredoxin domain-containing protein): implicated via orthology, IEA based on TXNDC15 (Hsa)

Disease: Meckel syndrome 14
A Meckel syndrome that has material basis in homozygous or compound heterozygous mutation in the TXNDC15 gene on chromosome 5q31.
Identifier: DOID:0070703
Synonyms: MKS14; TXNDC15-RELATED CONDITION
Parent terms: is a autosomal recessive disease; is a Meckel syndrome
